Organism: Homo sapiens
Source: Harmonizome dataset DisGeNET Gene-Disease Associations
Set type: disease
Association: gene-disease associations curated from genetic association studies
Measurement: genetic association by data aggregation from genome-wide association and other genetic association studies

Genes (81):
ABCB1, ABCG2, ACVR1, AKT1, BMI1, BRCA2, BRIP1, CD276, CDK4, CDK6, CDK7, CHEK2, CLU, COMMD3-BMI1, DNER, DRD2, EED, EEF2, EZH2, FKBP1A, GFAP, GRM1, H2AX, H3-3A, H3-3B,
H3-4, H3C1, H3C10, H3C11, H3C12, H3C2, H3C3, H3C4, H3C6, H3C7, H3C8, HDAC9, HTR2A, IL13, IL13RA1, IL13RA2, IL4, IL4R, KDM5A, KDM6B, MBD2, MELK, MEN1, MOS, MTOR,
MYCN, NLGN3, NOG, NPC1, NTRK1, OLIG2, PARP1, PAX3, PDGFRA, PIK3CA, PIK3CB, PIK3CD, PIK3CG, PLK1, PPM1D, PTCH1, PTEN, PTPRC, REST, SMUG1, STAT3, TFAP2C, TLN1, TNC, TP53,
TP53BP1, VEGFA, VRK3, WEE1, WT1, XCL1

Gene set: Diffuse Intrinsic Pontine Glioma
Link: https://www.disgenet.org/browser/0/1/0/C2986658
